Gene list: synovial tissue
Species: Homo sapiens
Database: Harmonizome dataset TISSUES Curated Tissue Protein Expression Evidence Scores
Description: Synovial tissue can be found in tendons (tissues that connect muscle to bone), bursae (fluid-filled, cushioning sacs found in spaces between tendons, ligaments, and bones), and the cavity (hollow enclosed area) that separates the bones of a freely movable joint, such as the knee or elbow. (BRENDA Tissue and Enzyme Source Ontology, BTO_0001338)
Set type: tissue
Association: protein-tissue associations by integrating evidence from manual literature curation
Measurement: association by literature curation

Genes (203):
PTPRC, SLAMF7, RBM14, HOMER1, SLC66A3, ZNF385B, POLR1F, ZNF770, SPECC1L, FGGY, SYNE3, AMPD3, SELENBP1, LILRB5, WDR81, OLR1, RAD52, RPS6KA4, GALNT5, RHBDF2, RPS20, ADGRE5, PIK3AP1, FNTA, ZNF185,
PRDM8, RAB1B, EED, PCBP2, RBM4, BEST1, TENT5A, ARRDC2, ARID4B, PCOLCE2, PLEKHA7, TM6SF1, SS18, UBXN11, DIP2B, CSF2RA, HOXC6, ICA1, CRLF3, KYNU, DDOST, NBL1, EIF3M, DPP7, MMP19,
TIMP2, SSX1, RMC1, NACA3P, SPG21, HOXC9, EIF3CL, MLLT3, CCR3, CST3, CCN4, BANK1, TAP2, CHMP3, UNC13D, SS18L1, GALNT15, ZNF773, BZW1, FKBP7, NBN, PRG4, ENTPD1, CDK5RAP3, CTSS,
PPP1CB, HYAL2, CRTAC1, VNN2, DTNB, FCGR3A, VOPP1, MEI1, MMP13, NR2C2AP, PTGS2, FSTL1, CARD9, EI24, YIPF1, DCAF8, STAT5A, ECM1, ALKBH1, CD28, CELF2, ACAN, S100A4, NCF1, NCF1C,
RGS12, MARCO, PANK3, CR2, RIPK2, MMP1, SLC15A3, MESD, PEX6, ANTXR2, PPP1CA, VPS37A, CISD2, CLCN7, BMP2K, MAP7D3, PUM3, RNF114, PRSS36, PAPLN, IKZF5, CTSC, NFYC, MCFD2, MBTD1,
CHMP6, HLA-DRB4, DDX49, P4HB, PLA2G2A, PKN1, DOCK11, PPP1R8, CNBP, THBS4, DMGDH, TBC1D10A, ANP32A, ALDH2, CD74, SSX2B, PATL1, TREM1, MALL, SSX2, CYBRD1, CERT1, ZNF221, PNOC, VTA1,
PDHX, SMPDL3A, BTN3A1, SHC1, SLC12A9, CCND3, MRPL20, USB1, SPPL2A, LAG3, IDH3B, EFEMP2, IL6ST, IFIT1, HTATIP2, MEDAG, ITGB2, FAAP20, MMP3, MTFMT, ATP5MJ, RDH11, FKBP11, PPP1R18, HDHD2,
TIMP1, NSUN5P2, HNRNPL, EFEMP1, FBXO44, CXCL16, FCRLB, AKT1S1, EIF3C, TCTN2, TRIM62, CENPL, NCK1, ZFYVE19, CILP2, NMNAT1, TIMD4, NACA, VIT, RNF166, SCAMP5, GPR132, KDELR3, SERPINA1, AOAH,
HINFP, SLC22A20P, APOBEC3G
